Organism: Homo sapiens
Source: Harmonizome
Proteins glycosylated by saccharide ligands from glycosylation site citations

UMOD (G52676LZ)
VWF (G17095DP)
BACE1, CD2, CD59, GAA, IGHM (G93993PD)
PLAT (G48848IF)
EGFR (G08709JB)
CGA, CGB3, PTPRC (G95898GD)
RANBP2 (G02447BS)
PSAP (G43299SD)
F3 (G43702IX)
PLG (G56014GC)
ATP1B1, EPO, ITGB1, LUM, SLC3A2 (G23165GD)
EGFR (G43402RG)
ACE2, EPO (G49644CL)
AGRN, CLEC11A, COL12A1 (G30190ML)
NAGA (G05808PZ)
AMBP, PTGDS (G34423JR)
MUC2 (G54567CI)
HP (G83009TH)
EPO, PLAT (G52809WZ)
CEL (G69791DF)
IGHA2 (G61613II)
APOB (G34449FW)
UMOD (G02620FP)
IGHA1, IGHA2, IGHG1, IGHG2, IGHG3, IGHG4 (G33780DA)
CSN3 (G29231AT)
MUC2 (G03172PR)
ITIH4 (G20076CD)
APMAP (G56876DF)
CD59, CSN1S1 (G58596DI)
KLK3, SHBG (G87433AX)

Collection: GlyGen Glycosylated Proteins
